# Turcot syndrome

Organism: Homo sapiens
Source: Enrichr library Rare Diseases AutoRIF ARCHS4 Predictions
Set type: genes associated with a disease
Resource: https://amp.pharm.mssm.edu/geneshot/

Genes (200):
MCM7, ERF, ANAPC1, DDB1, RAVER1, CPSF1, ZDHHC5, RCC2, SPINDOC, HNRNPF, NCAPD2, VCP, RAD23B, IPO4, IPO7, CHERP, NONO, LMNB2, SND1, NEURL4, TICRR, TPX2, DDX54, EIF4G1, BUB1B,
PRKCSH, HTT, SLC25A10, MCM3AP, NUP153, BLTP2, GATAD2A, MYBBP1A, TCF3, FUBP3, ABL1, ALYREF, DNM2, FBXL19, NSD2, STRN4, RNF40, SCRIB, RANGAP1, HIRA, SETD1A, PSMD3, SNRNP200, XPO1, DAZAP1,
DCAF15, GTF2I, PTBP1, PPP6R1, TRIP12, SSRP1, SENP3, MDC1, KHSRP, CABIN1, TAOK2, CERS2, INCENP, MCM2, ILF3, SERBP1, MCM4, IPO5, PLCB3, PES1, HUWE1, OSBP, DIDO1, MTOR, SMPD4,
HNRNPUL1, HCFC1, LONP1, TRAPPC10, NSD1, NUP210, CCNF, ANAPC2, DHX37, KDM5C, E2F1, POM121, PRPF8, SEC16A, ESPL1, TRIM28, FUS, PDIA4, TRRAP, HYOU1, CPSF7, HASPIN, SEPTIN9, POLR2A, EEF2,
LARP1, TAF15, CNOT3, HNRNPL, PRPF19, CKAP5, SUPT6H, SRRT, SMG5, EIF3C, UBP1, PRRC2A, INTS1, H2AX, SMARCD2, CAD, EIF3B, SRCAP, CCAR2, TACC3, ACIN1, ATAD3A, KPNB1, CMTR1, ACLY,
PARP1, HNRNPU, HDGF, SYMPK, KDM3B, POLE, SP1, SRRM2, KIFC1, SMC1A, CARM1, ADAR, MCM3, ATXN2L, TCF20, SPAG5, DDX11, CHD4, WDR5, DDX42, PBX2, MCM5, HEATR1, YBX1, NACC1,
SF3B3, LMNB1, TOPBP1, NCAPD3, CLUH, AP3D1, HDLBP, MAZ, MOGS, NUP205, UPF1, TRAF7, GANAB, TMPO, BAG6, DHX38, LRRC59, GTF3C1, SLC39A14, MDN1, UBTF, MLEC, DHX9, SLC39A7, LRP5,
AHCY, VARS1, U2AF2, LRPPRC, GCN1, NOP9, NUP188, FOXM1, RTEL1, PLCG1, SREBF2, PHRF1, NCAPG2, SMARCD1, SLC4A2, ANKRD52, EIF4B, CAPRIN1, MYBL2, UBR4, PCNX3, ZBTB12, TASOR2, CNOT1, PRKDC
